Organism: Caenorhabditis elegans
Source: WormEnrichr library GO Cellular Component GeneRIF Predicted zscore
Set type: genes predicted for the term from their co-expression with genes already linked to it

Genes (200):
ddr-2, ttx-1, unc-33, apa-2, tns-1, uig-1, unc-41, egl-46, cdh-5, ajm-1, syg-2, cdh-1, osg-1, jnk-1, ltd-1, chts-1, bug-1, rrc-1, dyf-18, unc-44, rig-3, snf-1, twf-2, nab-1, cutl-26,
wdr-62, B0198.3, mapk-15, F14B8.5, exc-7, T28D6.4, cdh-9, col-76, Y43F8C.3, ncam-1, rhgf-1, del-2, magi-1, unc-53, K10D3.4, ptp-3, W01C8.5, unc-18, unc-73, hum-6, fmil-1, nep-16, unc-24, che-2, F10G8.8,
Y39G10AR.11, fln-2, tag-278, egl-30, atf-2, dre-1, madd-4, zoo-1, tmem-24, clc-6, cutl-24, unc-6, atgp-1, klc-2, H11E01.3, unc-36, unc-14, crb-1, daf-19, dys-1, clc-8, gogo-1, rig-1, hbl-1, dep-1,
syd-2, syg-1, F11D5.1, acy-3, plc-1, slo-1, rga-2, hum-4, sma-9, nrx-1, F07A5.4, unc-70, Y64G10A.7, jmjd-3.1, lim-4, clec-78, ephx-1, gly-6, unc-3, rhgf-2, sad-1, B0393.5, eri-12, ift-139, C35E7.4,
F26E4.3, toca-1, madd-2, fhod-1, lin-59, lin-17, Y73F8A.5, ptp-1, C11E4.6, rpm-1, sax-3, sup-37, che-3, lntl-1, tmc-2, bbs-8, tbc-7, acy-1, F47G4.4, zag-1, unc-83, C08G9.2, dma-1, dyf-1, T19B10.5,
F42C5.9, F25F8.1, bbs-2, igcm-1, plx-2, aat-3, F14B4.1, unc-115, aex-3, agr-1, osm-12, K09F5.6, frm-2, ddr-1, unc-79, vab-3, set-19, lrk-1, zfh-2, mks-3, cutl-28, ldb-1, ceh-6, ptr-25, bbs-9,
max-1, osm-5, exc-5, nlr-1, cpna-5, tln-1, dex-1, hlb-1, unc-2, F28E10.1, dyf-13, egl-19, F54E4.3, ZK287.1, R03H10.2, ifa-3, fmi-1, mig-39, rsf-1, ast-1, apl-1, dip-2, lrch-1, lim-8, stn-2,
lad-2, spc-1, ttyh-1, T19C4.1, C29H12.6, syd-9, zchc-1A, prmn-1, cfi-1, sma-1, unc-86, W03G11.4, mig-6, swip-10, gid-2, syd-1, jph-1, shn-1, jac-1, grdn-1, mig-10, cdh-3, F13E9.11, dlg-1, bam-2

Set: dendrite membrane (GO:0032590)
